Organism: Homo sapiens
Source: MSigDB 2026.2.Hs, KEGG legacy pathways

Members (52):
- AGL (amylo-alpha-1,6-glucosidase and 4-alpha-glucanotransferase)
- AMY1A (amylase alpha 1A)
- AMY1B (amylase alpha 1B)
- AMY1C (amylase alpha 1C)
- AMY2A (amylase alpha 2A)
- AMY2B (amylase alpha 2B)
- ENPP1 (ectonucleotide pyrophosphatase/phosphodiesterase 1)
- ENPP3 (ectonucleotide pyrophosphatase/phosphodiesterase 3)
- G6PC1 (glucose-6-phosphatase catalytic subunit 1)
- G6PC2 (glucose-6-phosphatase catalytic subunit 2)
- GAA (alpha glucosidase)
- GANC (glucosidase alpha, neutral C)
- GBA3 (glucosylceramidase beta 3 (gene/pseudogene))
- GBE1 (1,4-alpha-glucan branching enzyme 1)
- GCK (glucokinase)
- GPI (glucose-6-phosphate isomerase)
- GUSB (glucuronidase beta)
- GYS1 (glycogen synthase 1)
- GYS2 (glycogen synthase 2)
- HK1 (hexokinase 1)
- HK2 (hexokinase 2)
- HK3 (hexokinase 3)
- MGAM (maltase-glucoamylase)
- PGM1 (phosphoglucomutase 1)
- PGM2 (phosphoglucomutase 2)
- PGM2L1 (phosphoglucomutase 2 like 1)
- PYGB (glycogen phosphorylase B)
- PYGL (glycogen phosphorylase L)
- PYGM (glycogen phosphorylase, muscle associated)
- SI (sucrase-isomaltase)
- TREH (trehalase)
- UGDH (UDP-glucose 6-dehydrogenase)
- UGP2 (UDP-glucose pyrophosphorylase 2)
- UGT1A1 (UDP glucuronosyltransferase family 1 member A1)
- UGT1A10 (UDP glucuronosyltransferase family 1 member A10)
- UGT1A3 (UDP glucuronosyltransferase family 1 member A3)
- UGT1A4 (UDP glucuronosyltransferase family 1 member A4)
- UGT1A5 (UDP glucuronosyltransferase family 1 member A5)
- UGT1A6 (UDP glucuronosyltransferase family 1 member A6)
- UGT1A7 (UDP glucuronosyltransferase family 1 member A7)
- UGT1A8 (UDP glucuronosyltransferase family 1 member A8)
- UGT1A9 (UDP glucuronosyltransferase family 1 member A9)
- UGT2A1 (UDP glucuronosyltransferase family 2 member A1 complex locus)
- UGT2A3 (UDP glucuronosyltransferase family 2 member A3)
- UGT2B10 (UDP glucuronosyltransferase family 2 member B10)
- UGT2B11 (UDP glucuronosyltransferase family 2 member B11)
- UGT2B15 (UDP glucuronosyltransferase family 2 member B15)
- UGT2B17 (UDP glucuronosyltransferase family 2 member B17)
- UGT2B28 (UDP glucuronosyltransferase family 2 member B28)
- UGT2B4 (UDP glucuronosyltransferase family 2 member B4)
- UGT2B7 (UDP glucuronosyltransferase family 2 member B7)
- UXS1 (UDP-glucuronate decarboxylase 1)

Gene list: KEGG_STARCH_AND_SUCROSE_METABOLISM
Starch and sucrose metabolism
Exact source: hsa00500
